Organism: Homo sapiens
Source: Orphanet rare diseases and associated genes

Associated genes (5):
- CDKL5 (cyclin dependent kinase like 5): disease-causing germline mutation(s), PMID:22196487 PMID:22787626
- GABBR2 (gamma-aminobutyric acid type B receptor subunit 2): disease-causing germline mutation(s), PMID:28856709
- MECP2 (methyl-CpG binding protein 2): disease-causing germline mutation(s), PMID:20301670
- NTNG1 (netrin G1): disease-causing germline mutation(s), PMID:17903671
- SMC1A (structural maintenance of chromosomes 1A): disease-causing germline mutation(s), PMID:32222533

Disease: Atypical Rett syndrome
A rare genetic neurological disorder characterized by the presence of two or more of the main criteria for classic Rett syndrome (loss of acquired purposeful hand skills, loss of acquired spoken language, gait abnormalities, stereotypic hand movements), a period of regression followed by recovery or stabilization, and five out of eleven supportive criteria (breathing difficulties, bruxism, impaired sleep pattern, abnormal muscle tone, peripheral vasomotor disturbances, scoliosis/kyphosis, delayed growth, small cold hands and feet, inappropriate laughter or screaming spells, decreased pain sensation, and intense eye communication). Like classic Rett syndrome, it almost exclusively affects girls, while the disease course may be either milder or more severe.
Identifier: ORPHA:3095
Parent terms: is a Rare pervasive developmental disorder; is a Monogenic disease with epilepsy; is a Motor stereotypies; is a Rare syndromic intellectual disability without multiple congenital anomalies/dysmorphic syndrome
